Relations of Homo sapiens JAKMIP1 in MSigDB transcription factor motif sets, through Pathway Commons

JAKMIP1 has its expression controlled by MAZ; MYC; TCF3; ZEB1.